EBF1 (EBF transcription factor 1)
Homo sapiens, ChEA3 tissue library, osteoblast

Content: genes co-expressed with the factor in samples of this tissue

Co-expressed genes (300):
STXBP5, NCOA2, KMT2C, SLC16A7, ZYG11B, TDRD3, PCDH18, VPS13D, SPG11, TRPM7, SETX, TULP4, TRAPPC8, MYO9A, INO80D, ARHGAP12, ZNF652, VPS13C, ACAP2, BLTP1, ZNF236, ATG2B, VPS13B, DMXL1, HECTD1,
UTRN, MGA, USF3, USP24, ELK4, KIF27, SHPRH, FBXL4, WDR7, USP34, RBMS3, ZBTB41, GPC6, SBF2, HECA, SLFN5, DNAJC13, SNX13, ZBED6, PIKFYVE, HIPK3, ZBTB37, HERC1, RB1CC1, DENND4C,
RAP2A, RAB33B, TPP2, ZBTB20, TBC1D5, CPLANE1, ERCC6L2, KANSL1L, DSE, PHC3, USP9X, MAF, RICTOR, TCP11L2, UBR2, ADGB, CARMIL1, CAMK2D, LRRC37A16P, ZXDA, MED13L, JAK2, PRDM5, ZRANB1, CEP350,
ATMIN, ATAD2B, TMX2P1, UBE4B, ZC3H11A, ANKIB1, FBXO25, ATM, UBR5, APOL6, BIRC6, FOXP1, MBD5, PTPN13, DDHD1, JMY, ARHGEF12, BBS9, MED13, WDFY3, WASHC4, N4BP2, SLC30A7, RIMKLBP2, DMXL2,
FRS2, ASH1L, KIAA0825, MIER1, SKIC3, RESF1, PLEKHM3, NBAS, TBL1XR1, BRD10, FMO5, RC3H1, HMBOX1, PTEN, RALGAPA1, DYNC2H1, ZNF407, PELI2, ZFX, PYGO1, TTC39B, KDM5A, FRRS1, MYCBP2, PIK3C2A,
SOX4, ZZZ3, VCPIP1, SNRK, EPC2, ATL3, FAM151B, BRWD1, GDAP2, UBE4A, ZNF808, MIB1, ZNF708, RNF169, AHR, EPHA3, TOGARAM1, ZNF264, SMG1, NNT, DOCK1, SMAD4, ABCA5, CEP162, ALMS1,
XRN1, DSEL, LRBA, BICC1, KIDINS220, ZNF573, RAB11FIP2, EXOC4, RP11-484L7.2, ZBTB10, KCTD18, ANKRD44, RLIM, SNTB1, MLH3, EPS15, FER, CADPS2, PTPN14, ZNF780B, TTC34, ANKAR, CCDC171, EPC1, RO60,
CDH11, RAB11FIP1P1, LRIG2, ECPAS, ZNF836, ZFYVE9, AC000367.1, JMJD1C, TTC28, ATF2, MKLN1, ZNF805, LRRC58, ZBTB44, PDP1, HAPSTR1, ZNF638, BAZ2B, STAG1, DYRK1A, ZNF624, MYO1E, CPNE8, PIAS2, LYST,
ANKRD36C, FNIP1, ZNF148, SMG1P1, ZNF81, DST, KLHL24, ARIH1, MARCKS, INVS, AC092881.1, MPDZ, PDSS1P1, ZNF141, SMG1P3, SHOC1, CDC42BPA, USP32, ZNF490, ERBIN, ANKRD36, VPS50, ZNF570, INSR, VNN3P,
SYDE2, HSPD1P11, ZNF91, ZNF221, CREBRF, ICA1L, AC013264.1, ZNF644, CYP51A1, TRPS1, CSNK1A1, EEA1, AMOTL2, DENND4A, ZNF484, EYA1, RASAL2, TNKS, ZNF623, RP11-1264N5.1, RP11-453N18.1, VPS8, CCDC7, PPP3CA, TNRC6B,
RP3-509L4.3, TAS2R13, ZNF782, GGNBP1, ZNF417, GCSAML, HLA-DPB2, RP11-274B21.1, TTC3, KIAA0513, RP11-322D14.1, CSNK1G3, ZMYM4, FAT4, ZNF280D, ANGEL2, RBM12B, ANKRD12, TRIM17, STXBP4, ANKRD50, ZSCAN31, LNPEP, AP000769.1, IL7,
TMEM33, PHF3, ZNF436, SLC4A7, RP11-428G5.7, RP11-687F6.4, RPL18P10, RP11-329J18.4, SATB2, DYM, DNAH7, TIGD1, ZXDB, DPYSL2, RHOBTB1, DUTP7, TBC1D12, TET2, PHB1P2, KRIT1, SBNO1, SWT1, BRAF, RP11-124L9.1, AKAP13
